Organism: Homo sapiens
Source: Harmonizome dataset GO Molecular Function Annotations 2025
Set type: molecular function
Association: gene-molecular function associations from curated gene annotations
Measurement: association by literature curation

Genes (32):
ANP32E ARPP19 BOD1 CABIN1 CIP2A CRY2 CTNND1 ENSA HSP90B1 IGFBP2 LGALS3 LMTK2 MGAT5 PABIR1 PPME1 PPP1R11 PPP1R1B PPP1R2 PPP1R2B PPP1R2C PPP1R9B PPP4R4 PTN RNF7 SET
SIRPA STYX STYXL1 TESC TIPRL URI1 YWHAB

Gene list: phosphatase inhibitor activity
Stops, prevents or reduces the activity of a phosphatase, an enzyme which catalyzes of the removal of a phosphate group from a substrate molecule. (Gene Ontology, GO_0019212)
Link: http://amigo.geneontology.org/amigo/term/GO:0019212
